# MBNL3 (muscleblind like splicing regulator 3)

Organism: Homo sapiens
Source: TransmiR v3, ChIP-seq

Level 1: binding at a predicted promoter (1):
hsa-mir-12136
